Organism: Danio rerio
Source: Alliance of Genome Resources disease annotations
Evidence codes: IEA electronic annotation

Associated genes (124):
- ace (angiotensin I converting enzyme (peptidyl-dipeptidase A) 1): implicated via orthology, IEA based on ACE (Hsa)
- ace2 (angiotensin converting enzyme 2): implicated via orthology, IEA based on ACE2 (Hsa), Ace2 (Mmu); IEA based on ACE2 (Hsa)
- agtr1a (angiotensin II receptor, type 1a): implicated via orthology, IEA based on AGTR1 (Hsa)
- agtr1b (angiotensin II receptor, type 1b): implicated via orthology, IEA based on AGTR1 (Hsa)
- angpt2a (angiopoietin 2a): marker via orthology, IEA based on ANGPT2 (Hsa)
- angpt2b (angiopoietin 2b): marker via orthology, IEA based on ANGPT2 (Hsa)
- apcs (amyloid P component, serum): marker via orthology, IEA based on CRP (Hsa)
- bdh1 (3-hydroxybutyrate dehydrogenase 1): marker via orthology, IEA based on BDH1 (Hsa)
- btk (Bruton tyrosine kinase): marker via orthology, IEA based on BTK (Hsa)
- c3a.1 (complement C3a, tandem duplicate 1): implicated via orthology, IEA based on C3 (Hsa)
- c3a.2 (complement C3a, tandem duplicate 2): implicated via orthology, IEA based on C3 (Hsa)
- c3a.3 (complement C3a, tandem duplicate 3): implicated via orthology, IEA based on C3 (Hsa)
- c3a.4 (complement C3a, tandem duplicate 4): implicated via orthology, IEA based on C3 (Hsa)
- c3a.6 (complement C3a, tandem duplicate 6): implicated via orthology, IEA based on C3 (Hsa)
- c3b.1 (complement C3b, tandem duplicate 1): implicated via orthology, IEA based on C3 (Hsa)
- c3b.2 (complement C3b, tandem duplicate 2): implicated via orthology, IEA based on C3 (Hsa)
- calca (calcitonin related polypeptide alpha): marker via orthology, IEA based on CALCA (Hsa)
- ccl27a (C-C motif chemokine ligand 27a): marker via orthology, IEA based on CCL27 (Hsa)
- ccl27b (C-C motif chemokine ligand 27b): marker via orthology, IEA based on CCL27 (Hsa)
- ccl35.1 (chemokine (C-C motif) ligand 35, duplicate 1): marker via orthology, IEA based on CCL4 (Hsa); IEA based on CCL3 (Hsa), CCL4 (Hsa), CCL5 (Hsa)
- ccl35.2 (chemokine (C-C motif) ligand 35, duplicate 2): marker via orthology, IEA based on CCL3 (Hsa), CCL4 (Hsa), CCL5 (Hsa); IEA based on CCL4 (Hsa)
- ccl38.1 (chemokine (C-C motif) ligand 38, duplicate 1): marker via orthology, IEA based on CCL2 (Hsa), CCL7 (Hsa); IEA based on CCL2 (Hsa), CCL8 (Hsa)
- ccl38.6 (chemokine (C-C motif) ligand 38, duplicate 6): marker via orthology, IEA based on CCL2 (Hsa), CCL8 (Hsa); IEA based on CCL2 (Hsa), CCL7 (Hsa)
- cd4-1 (CD4-1 molecule): marker via orthology, IEA based on CD4 (Hsa)
- cd8a (CD8 subunit alpha): marker via orthology, IEA based on CD8A (Hsa)
- cfh (complement factor H): implicated via orthology, IEA based on CFH (Hsa)
- cfhl1 (complement factor H like 1): implicated via orthology, IEA based on CFH (Hsa)
- cfhl2 (complement factor H like 2): implicated via orthology, IEA based on CFH (Hsa)
- crp3 (C-reactive protein 3): marker via orthology, IEA based on CRP (Hsa)
- crp4 (C-reactive protein 4): marker via orthology, IEA based on CRP (Hsa)
- crp5 (c-reactive protein, pentraxin-related 5): marker via orthology, IEA based on CRP (Hsa)
- crp6 (C-reactive protein 6): marker via orthology, IEA based on CRP (Hsa)
- crp7 (C-reactive protein 7): marker via orthology, IEA based on CRP (Hsa)
- csf1a (colony stimulating factor 1a (macrophage)): marker via orthology, IEA based on CSF1 (Hsa)
- csf1b (colony stimulating factor 1b (macrophage)): marker via orthology, IEA based on CSF1 (Hsa)
- csf3a (colony stimulating factor 3 (granulocyte) a): marker via orthology, IEA based on CSF3 (Hsa)
- csf3b (colony stimulating factor 3 (granulocyte) b): marker via orthology, IEA based on CSF3 (Hsa)
- ctsd (cathepsin D): marker via orthology, IEA based on CTSD (Hsa)
- ctsl.1 (cathepsin L.1): marker via orthology, IEA based on CTSL (Hsa)
- ctsla (cathepsin La): marker via orthology, IEA based on CTSL (Hsa)
- ctslb (cathepsin Lb): marker via orthology, IEA based on CTSL (Hsa)
- ctslb.4 (ctslb.4): marker via orthology, IEA based on CTSL (Hsa)
- ctss1 (cathepsin S, ortholog 1): marker via orthology, IEA based on CTSS (Hsa)
- ctss2.1 (cathepsin S, ortholog2, tandem duplicate 1): marker via orthology, IEA based on CTSS (Hsa)
- ctss2.2 (cathepsin S, ortholog 2, tandem duplicate 2): marker via orthology, IEA based on CTSS (Hsa)
- ctssl (cathepsin S, like): marker via orthology, IEA based on CTSS (Hsa)
- cxcl8a (C-X-C motif chemokine ligand 8a): marker via orthology, IEA based on CXCL8 (Hsa)
- cxcl8b.1 (C-X-C motif chemokine ligand 8b, tandem duplicate 1): marker via orthology, IEA based on CXCL8 (Hsa)
- cxcl8b.3 (C-X-C motif chemokine ligand 8b, tandem duplicate 3): marker via orthology, IEA based on CXCL8 (Hsa); IEA based on CXCL2 (Hsa), CXCL8 (Hsa)
- f2 (coagulation factor II, thrombin): marker via orthology, IEA based on F2 (Hsa)
- f3a (coagulation factor III, tissue factor a): implicated via orthology, IEA based on F3 (Hsa)
- f3b (coagulation factor III, tissue factor b): implicated via orthology, IEA based on F3 (Hsa)
- fgf2 (fibroblast growth factor 2): marker via orthology, IEA based on FGF2 (Hsa)
- fth1a (ferritin heavy chain 1a): marker via orthology, IEA based on FTH1 (Hsa)
- fth1b (ferritin heavy chain 1b): marker via orthology, IEA based on FTH1 (Hsa)
- gbgt1l1 (globoside alpha-1,3-N-acetylgalactosaminyltransferase 1, like 1): implicated via orthology, IEA based on ABO (Hsa)
- gbgt1l9 (globoside alpha-1,3-N-acetylgalactosaminyltransferase 1, like 9): implicated via orthology, IEA based on ABO (Hsa)
- gc (GC vitamin D binding protein): implicated via orthology, IEA based on GC (Hsa)
- gfap (glial fibrillary acidic protein): marker via orthology, IEA based on GFAP (Hsa)
- gstt1a (glutathione S-transferase theta 1a): implicated via orthology, IEA based on GSTT1 (Hsa)
- gstt1b (glutathione S-transferase theta 1b): implicated via orthology, IEA based on GSTT1 (Hsa)
- gzm3.2 (granzyme 3, tandem duplicate 2): marker via orthology, IEA based on GZMB (Hsa)
- hgfa (hepatocyte growth factor a): marker via orthology, IEA based on HGF (Hsa)
- hgfb (hepatocyte growth factor b): marker via orthology, IEA based on HGF (Hsa)
- ifitm1 (interferon induced transmembrane protein 1): implicated via orthology, IEA based on IFITM3 (Hsa)
- ifng1 (interferon gamma 1): marker via orthology, IEA based on IFNG (Hsa)
- ifng1r (interferon gamma related): marker via orthology, IEA based on IFNG (Hsa)
- ifnphi3 (interferon phi 3): implicated via orthology, IEA based on IFNB1 (Hsa)
- il10 (interleukin 10): marker via orthology, IEA based on IL10 (Hsa)
- il13 (interleukin 13): marker via orthology, IEA based on IL13 (Hsa)
- il17a/f1 (interleukin 17a/f1): marker via orthology, IEA based on IL17A (Hsa)
- il17a/f3 (interleukin 17a/f3): marker via orthology, IEA based on IL17A (Hsa)
- il1b (interleukin 1, beta): marker via orthology, IEA based on IL1B (Hsa)
- il2rb (interleukin 2 receptor subunit beta): marker via orthology, IEA based on IL2RB (Hsa)
- il2rga (interleukin 2 receptor subunit gamma a): marker via orthology, IEA based on IL2RG (Hsa)
- il2rgb (interleukin 2 receptor subunit gamma b): marker via orthology, IEA based on IL2RG (Hsa)
- il4 (interleukin 4): marker via orthology, IEA based on IL4 (Hsa)
- il6 (interleukin 6 (interferon, beta 2)): marker via orthology, IEA based on IL6 (Hsa)
- im:7151449 (im:7151449): implicated via orthology, IEA based on C4BPA (Hsa)
- lgals3a (galectin 3a): marker via orthology, IEA based on LGALS3 (Hsa)
- lgals3b (galectin 3b): marker via orthology, IEA based on LGALS3 (Hsa)
- mb (myoglobin): marker via orthology, IEA based on MB (Hsa)
- mhc1uba (major histocompatibility complex class I UBA): implicated via orthology, IEA based on HLA-B (Hsa), HLA-C (Hsa)
- mhc1uma (major histocompatibility complex class I UMA): implicated via orthology, IEA based on HLA-B (Hsa), HLA-C (Hsa)
- mhc1zba (major histocompatibility complex class I ZBA): implicated via orthology, IEA based on HLA-B (Hsa), HLA-C (Hsa)
- mhc1zca (major histocompatibility complex class I ZCA): implicated via orthology, IEA based on HLA-B (Hsa), HLA-C (Hsa)
- mhc1zda (major histocompatibility complex class I ZDA): implicated via orthology, IEA based on HLA-B (Hsa), HLA-C (Hsa)
- mhc1zea (major histocompatibility complex class I ZEA): implicated via orthology, IEA based on HLA-B (Hsa), HLA-C (Hsa)
- mhc1zfa (major histocompatibility complex class I ZFA): implicated via orthology, IEA based on HLA-B (Hsa), HLA-C (Hsa)
- mhc1zja (major histocompatibility complex class I ZJA): implicated via orthology, IEA based on HLA-B (Hsa), HLA-C (Hsa)
- mmp2 (matrix metallopeptidase 2): marker via orthology, IEA based on MMP2 (Hsa)
- nefla (neurofilament light chain a): marker via orthology, IEA based on NEFL (Hsa)
- neflb (neurofilament light chain b): marker via orthology, IEA based on NEFL (Hsa)
- nppb (natriuretic peptide B): marker via orthology, IEA based on NPPB (Hsa)
- nrp1a (neuropilin 1a): marker via orthology, IEA based on NRP1 (Hsa)
- nrp1b (neuropilin 1b): marker via orthology, IEA based on NRP1 (Hsa)
- pdgfba (platelet derived growth factor subunit Ba): marker via orthology, IEA based on PDGFB (Hsa)
- pdgfbb (platelet derived growth factor subunit Bb): marker via orthology, IEA based on PDGFB (Hsa)
- plg (plasminogen): implicated via orthology, IEA based on PLG (Hsa)
- rca2.1 (regulator of complement activation group 2 gene 1): implicated via orthology, IEA based on C4BPA (Hsa)
- rca2.2 (regulator of complement activation group 2 gene 2): implicated via orthology, IEA based on C4BPA (Hsa)
- sele (selectin E): marker via orthology, IEA based on SELE (Hsa)
- serpinf2a (serpin peptidase inhibitor, clade F (alpha-2 antiplasmin, pigment epithelium derived factor), member 2a): implicated via orthology, IEA based on SERPINF2 (Hsa)
- serpinf2b (serpin peptidase inhibitor, clade F (alpha-2 antiplasmin, pigment epithelium derived factor), member 2b): implicated via orthology, IEA based on SERPINF2 (Hsa)
- serping1 (serpin peptidase inhibitor, clade G (C1 inhibitor), member 1): implicated via orthology, IEA based on SERPING1 (Hsa)
- si:ch73-217n20.1 (si:ch73-217n20.1): implicated via orthology, IEA based on C4BPA (Hsa)
- si:dkey-239j18.2 (si:dkey-239j18.2): marker via orthology, IEA based on CTSL (Hsa)
- thbs1a (thrombospondin 1a): marker via orthology, IEA based on THBS1 (Hsa)
- thbs1b (thrombospondin 1b): marker via orthology, IEA based on THBS1 (Hsa)
- tlr7 (toll-like receptor 7): implicated via orthology, IEA based on TLR7 (Hsa)
- tlr8a (toll-like receptor 8a): marker via orthology, IEA based on TLR8 (Hsa)
- tlr8b (toll-like receptor 8b): marker via orthology, IEA based on TLR8 (Hsa)
- tnfa (tumor necrosis factor a (TNF superfamily, member 2)): marker via orthology, IEA based on TNF (Hsa)
- tnfb (tumor necrosis factor b (TNF superfamily, member 2)): marker via orthology, IEA based on TNF (Hsa)
- tnnt2a (troponin T type 2a (cardiac)): marker via orthology, IEA based on TNNT2 (Hsa)
- tnnt2b (troponin T type 2b (cardiac)): marker via orthology, IEA based on TNNT2 (Hsa)
- tnnt2c (troponin T2c, cardiac): marker via orthology, IEA based on TNNT2 (Hsa)
- vegfaa (vascular endothelial growth factor Aa): marker via orthology, IEA based on VEGFA (Hsa)
- vegfab (vascular endothelial growth factor Ab): marker via orthology, IEA based on VEGFA (Hsa)
- zgc:172145 (zgc:172145): marker via orthology, IEA based on FTL (Hsa)
- zgc:173594 (zgc:173594): marker via orthology, IEA based on FTL (Hsa)
- zgc:174153 (zgc:174153): marker via orthology, IEA based on CTSL (Hsa)
- zgc:174154 (zgc:174154): marker via orthology, IEA based on CTSL (Hsa)
- zgc:174855 (zgc:174855): marker via orthology, IEA based on CTSL (Hsa)

Further genes annotated to more specific terms (4):
hbba2 tlr3 vdra vdrb

Disease: COVID-19
A Coronavirus infectious disease that is characterized by fever, cough and shortness of breath and that has material basis in Severe acute respiratory syndrome coronavirus 2 (SARS-CoV-2), a subtype of Betacoronavirus pandemicum.
Identifier: DOID:0080600
Synonyms: 2019-nCoV infection; 2019 Novel Coronavirus (2019-nCoV); COVID19; SARS-CoV-2 infection
Parent terms: is a Coronavirus infectious disease
Child terms with annotated genes: critical COVID-19 (1); severe COVID-19 (8); X-Linked immunodeficiency 74 (1)
